# positive regulation of response to wounding (GO:1903036)

Organism: Mus musculus
Source: miEAA, GO Annotations indirect mature

microRNAs (9):
- mmu-miR-1b-5p
- mmu-miR-124-3p
- mmu-miR-466o-3p
- mmu-miR-466f-3p
- mmu-miR-466p-3p
- mmu-miR-15a-5p
- mmu-miR-466b-3p
- mmu-miR-466c-3p
- mmu-miR-466m-3p
